Organism: Homo sapiens
Source: Enrichr library ARCHS4 TFs Coexp
Set type: genes whose expression correlates most with the named gene across public RNA-seq samples
Resource: http://amp.pharm.mssm.edu/archs4

Genes (299):
RPS16P9, EEF1A1P10, RP11-305L7.5, EIF4BP6, MTHFD2P7, PTGR3, DSCR8, SLC25A5P5, GUCA1A, TBX21, RPS8P10, RP1L1, SSX2, EEF1A1P38, GLB1L2, RP13-93L13.2, BTBD7P1, PDC, ATP5MC2P1, RPL17P20, AC104076.2, DENND2A, RPL7AP66, RP11-214N15.5, RP11-481K9.4,
AF131215.1, LRIT2, RPL3P2, RPL35P5, UBBP4, ANO2, SAGE1, ALDH1A2, MAGEB1, RP11-804H8.5, CACNA1F, SLC24A1, CDHR1, GAPDHP51, VENTXP3, GAGE2A, RP11-445P17.5, AC090804.1, CLUL1, UNC119, SLC25A5P8, NPM1P50, AC006026.9, PGAM1P2, HMGA1P8,
RBBP4P2, AC068137.13, RP4-580O19.2, SCDP1, NACA3P, REEP6, NPM1P37, CT55, RPS23P7, CCT4P1, GRK1, HSP90AB6P, GATA1, RP11-384B12.2, AC005786.3, RBP3, RP1-95L4.3, PRPH2, VSX2, RPS7P11, RP11-543E8.2, CPLX4, AC108039.1, GNAT1, HSP90AA5P,
AC017079.3, ZNF385A, WASF2, RGS9BP, C1QBPP2, GAPDHP63, RP11-452D12.1, RP1, LRTM1, POU5F1P5, RPS4XP21, RP11-109P14.8, GAPDHP65, SSX1, ZNF595, RP11-173A6.2, RPL4P4, GS1-600G8.4, VDAC1P2, CPLX3, SSX2B, NPM1P43, RP11-343B5.1, PA2G4P1, RHOXF2,
UBBP1, RPL7P11, RPS3AP22, GTSF1, RP11-824M15.3, RPSAP28, ANKRD33, PKMP2, AD000091.3, SERBP1P6, PI4KAP2, CDV3P1, HINT1P2, KCNB1, RP11-307I14.2, SPATA4, EEF1A1P24, RP4-570O12.2, SAG, EEF1A1P15, SAMD7, RP11-369G6.2, RANP4, EIF4A1P6, AIPL1,
MTHFD1P1, RPLP1P11, RP13-16H11.9, RP6-218J18.2, AC006509.7, GNGT1, AC092573.2, EEF1A1P27, RPLP0P6, TAFA3, AC099535.4, NPM1P49, RPL4P3, NR2E3, RP11-296A18.5, CT45A10, ROM1, SLC1A7, RP11-388B24.4, BCAP31P1, RP11-372E1.1, PATE2, CTD-2134P3.2, ATP5F1BP1, RP11-166J22.1,
IMPG1, TSPYL6, CRX, RPL7AP38, RPS2P24, RPS7P6, GNB3, PARP1P1, AC105399.2, BTF3P7, KCNA7, AC005229.5, RP11-204K16.1, CABP4, TECRP2, PDE6A, NMU, YIF1B, RP11-28P17.3, PDE6H, GNPTG, PRAME, EEF1A1P12, MEIOB, RP3-406A7.1,
GUCA1B, EEF1A1P16, CTC-398G3.2, PIN4P1, RAX2, GAGE1, RDH8, PTGES3P1, RP11-164H5.1, KRTAP12-3, RPL10L, TULP1, RPL23AP47, PCBP3, COX5BP1, CNGB1, RP11-313E4.1, RPL7P5, RHAG, RPS4XP10, RPL29P24, EEF1B2P2, ABCB10P4, HCN1, EIF2S2P3,
PDE6G, RPS20P35, DSCR4, VWDE, PDE6B, PTBP1P, RPS15AP25, ST13P18, PCARE, RLBP1, PTMAP2, CTD-2287O16.1, RPS4XP17, RPS15AP9, SVBP, RP11-24B13.2, RP11-215P8.1, ABCG4, AC005534.6, MAK, CABP5, RP11-759L5.2, RPSAP25, KB-1205A7.1, OR51B4,
AC104131.1, ANP32BP3, RBMXP1, USH2A, CTD-2122P11.1, HSP90AB3P, AC073610.5, HNRNPA1P43, KCNV2, RTBDN, RP5-928E24.4, GABRR1, IMPG2, RPS4XP6, OLA1P1, RP11-92C4.4, ABCA4, ACSM3, NUP214, RP11-329A14.2, NPM1P8, HNRNPA1P74, RP11-347C18.1, LMOD3, CTD-2061E19.1,
RPSAP31, NUCLEOLINP2, EIF4A1P10, MT1P3, CNGA1, HNRNPA3P15, RP3-486I3.4, NRL, GUCY2D, HSP90AA6P, RP11-389O22.4, CTCFL, RP4-803A2.1, BX842568.2, OR51B5, ADAMTS14, NMUR1, RPS8P3, RPL18P13, HNRNPA3P2, AC092569.2, IL40, TUBB4BP7, RCVRN, ASH2L,
RP11-480I12.2, HNRNPA1L3, DRD4, RRAGA, AC114755.4, GFRAL, RPS17P2, PLCD4, RS1, RP5-837J1.1, LINC03042, ATP5F1AP7, GUCA1C, HSPA8P14, SOD1P3, RPL31P12, RP11-147K6.2, RPL36AP6, CPED1, RP11-536P16.5, FAM178B, RP11-512F24.1, ARR3, RDH12

Gene set: ESRRB human tf ARCHS4 coexpression
